oxidoreductase activity, acting on the CH-OH group of donors, NAD or NADP as acceptor
Xenopus tropicalis, Gene Ontology annotations

Catalysis of an oxidation-reduction (redox) reaction in which a CH-OH group acts as a hydrogen or electron donor and reduces NAD+ or NADP.

Identifier: GO:0016616
Parent terms: is a oxidoreductase activity, acting on CH-OH group of donors
Child terms with annotated genes: acylglycerone-phosphate reductase (NADP+) activity (1); (3S)-3-hydroxyacyl-CoA dehydrogenase (NAD+) activity (5); 3-hydroxybutyrate dehydrogenase activity (3); IMP dehydrogenase activity (2); UDP-glucose 6-dehydrogenase activity (2); 3-oxoacyl-[acyl-carrier-protein] reductase (NADPH) activity (1); glucose-6-phosphate dehydrogenase activity (2); hydroxymethylglutaryl-CoA reductase (NADPH) activity (1); isocitrate dehydrogenase [NAD(P)+] activity (3); malate dehydrogenase (decarboxylating) (NAD+) activity (1); malate dehydrogenase (decarboxylating) (NADP+) activity (3); phosphogluconate dehydrogenase (decarboxylating) activity (1); phosphoglycerate dehydrogenase activity (1); sepiapterin reductase (NADP+) activity (1); 3-hydroxyisobutyrate dehydrogenase activity (1); L-threonine 3-dehydrogenase activity (1); 15-hydroxyprostaglandin dehydrogenase (NAD+) activity (1); 4-oxoproline reductase activity (1); hydroxypyruvate reductase [NAD(P)H] activity (4); alcohol dehydrogenase [NAD(P)+] activity (46); L-malate dehydrogenase (NAD+) activity (3); steroid dehydrogenase activity, acting on the CH-OH group of donors, NAD or NADP as acceptor (19); 3-hydroxy-2-methylbutyryl-CoA dehydrogenase activity (1); cholest-5-ene-3-beta,7-alpha-diol 3-beta-dehydrogenase activity (1); prostaglandin F synthase activity (1); 15-hydroxyicosatetraenoate dehydrogenase activity (1); D-arabinitol 2-dehydrogenase activity (1); 3-dehydrosphinganine reductase activity (1); D-xylose 1-dehydrogenase (NADP+) activity (2); glycerol-3-phosphate dehydrogenase [NAD(P)+] activity (2); L-xylulose reductase (NADPH) activity (1); L-gulonate 3-dehydrogenase activity (1); GDP-L-fucose synthase activity (1); S-(hydroxymethyl)glutathione dehydrogenase [NAD(P)+] activity (2); L-2-hydroxycarboxylate dehydrogenase (NAD+) activity (3); glyoxylate reductase activity (4); (2R)-2-hydroxyacid dehydrogenase (NAD+) activity (1); very-long-chain 3-oxoacyl-CoA reductase activity (4); S-nitrosoglutathione reductase (NADPH) activity (1)
Aspect: molecular function
Evidence codes: IBA biological aspect of ancestor; IEA electronic annotation; ISS sequence or structural similarity

Genes annotated directly (1):
- prxl2b (peroxiredoxin like 2B): enables, ISS

Genes annotated directly: enables, IEA (46):
- cbr1 (carbonyl reductase 1, gene 1)
- cbr1.2 (carbonyl reductase 1, gene 2)
- cbr1.3 (carbonyl reductase 1, gene 3)
- cryl1 (crystallin lambda 1)
- ctbp1 (C-terminal binding protein 1)
- ctbp2 (C-terminal binding protein 2)
- ctbp2l (C-terminal binding protein 2 like)
- dcxr (dicarbonyl/L-xylulose reductase)
- dhrs11 (dehydrogenase/reductase (SDR family) member 11)
- dhrs7b (dehydrogenase/reductase (SDR family) member 7B)
- ehhadh (enoyl-CoA, hydratase/3-hydroxyacyl CoA dehydrogenase)
- gpd1 (glycerol-3-phosphate dehydrogenase 1)
- gpd1l (glycerol-3-phosphate dehydrogenase 1 like)
- grhpr (glyoxylate reductase/hydroxypyruvate reductase, gene 1)
- grhpr.2 (glyoxylate reductase/hydroxypyruvate reductase, gene 2)
- hadh (hydroxyacyl-CoA dehydrogenase)
- hadha (hydroxyacyl-CoA dehydrogenase trifunctional multienzyme complex subunit alpha)
- hmgcr (3-hydroxy-3-methylglutaryl-CoA reductase)
- hsd17b10 (hydroxysteroid (17-beta) dehydrogenase 10)
- hsd17b4 (hydroxysteroid (17-beta) dehydrogenase 4)
- hsd3b1 (hydroxy-delta-5-steroid dehydrogenase, 3 beta- and steroid delta-isomerase 1)
- idh1 (isocitrate dehydrogenase 1 (NADP+))
- idh2 (isocitrate dehydrogenase 2 (NADP+), mitochondrial)
- idh3a (isocitrate dehydrogenase (NAD(+)) 3 alpha)
- idh3b (isocitrate dehydrogenase (NAD(+)) 3 beta)
- idh3g (isocitrate dehydrogenase (NAD(+)) 3 gamma)
- ldha (lactate dehydrogenase A)
- ldhb (lactate dehydrogenase B)
- LOC100498522 (probable 2-ketogluconate reductase)
- LOC101732858 (glycerol-3-phosphate dehydrogenase [NAD(+)], cytoplasmic)
- LOC594879 (glyoxylate reductase/hydroxypyruvate reductase-like protein)
- mdh1 (malate dehydrogenase 1)
- mdh1b (malate dehydrogenase 1B)
- mdh2 (malate dehydrogenase 2)
- me1 (malic enzyme 1, NADP(+)-dependent, cytosolic)
- me2 (malic enzyme 2, NAD(+)-dependent, mitochondrial)
- me3 (malic enzyme 3, NADP(+)-dependent, mitochondrial)
- MGC79752 (MGC79752 protein)
- phgdh (phosphoglycerate dehydrogenase)
- rdh8 (retinol dehydrogenase 8)
- sord (sorbitol dehydrogenase)
- spr (sepiapterin reductase)
- uevld (UEV and lactate/malate dehyrogenase domains)
- ugdh (UDP-glucose 6-dehydrogenase)
- ugdhl (UDP-glucose dehydrogenase like)
- XB5994047 (uncharacterized XB5994047)

Genes annotated directly: enables, IEA; IBA (7):
dhrs7c, hsd3b7, hsd3b7l, MGC147226, nsdhl, sdr42e1, sdr42e2

Genes annotated directly: enables, IBA (8):
- cbr4 (carbonyl reductase 4)
- hsd17b11 (hydroxysteroid (17-beta) dehydrogenase 11)
- hsd17b13 (hydroxysteroid (17-beta) dehydrogenase 13)
- hsd17b8 (hydroxysteroid (17-beta) dehydrogenase 8)
- LOC100490622 (3 beta-hydroxysteroid dehydrogenase/Delta 5-->4-isomerase)
- rdh10 (retinol dehydrogenase 10)
- rdh20 (retinol dehydrogenase 20)
- sdr16c5 (short chain dehydrogenase/reductase family 16C member 5)

Further genes annotated to more specific terms (65):
h6pd, impdh2, LOC100486839, hsd17b7, g6pd, impdh1, rdh5, hsd11b1l, cse1l, bdh2, bdh1a, akr1c2, rdh7, hsdl1, adh6, dhrs9, adh1, hsd11b2, akr1c1, akr1b1, hpgd, LOC100490956, XB5895996, hsd17b12, hsd17b3,
rdh13, adh1b, akr1c3, LOC116406435, LOC734139, XB5957220, adh7, dhdhl, LOC100491569, LOC101733893, akr1c4, fasn, ldhd, adh1a, dhrs4, LOC116409681, tmem240, dhdh, XB1000829, kcnab2, hsd17b1, tdh, akr1a1, kdsr, akr1d1,
kcnab3, gfus, hibadh, adh5, XB5863530, LOC100494522, adh4, hsd11b1, adh1c, kcnab1, rdh14, arhgdig, pgd, dhrs3, adhfe1
